Organism: Gallus gallus
Source: Gene Ontology annotations
Aspect: biological process
Evidence codes: IBA biological aspect of ancestor; IDA direct assay; IEA electronic annotation; IMP mutant phenotype; ISS sequence or structural similarity; NAS non-traceable author statement

Genes annotated directly (12):
- FGF2 (fibroblast growth factor 2): involved in, IMP (part of embryonic limb morphogenesis) PMID:3186711; NAS (occurs in immature eye) PMID:8789806
- ACVR2B (activin A receptor type 2B): involved in, IMP (acts on population of auditory epithelial supporting cell) PMID:20071511; IEA
- ACVR2A (activin A receptor type 2A): involved in, IMP (acts on population of auditory epithelial supporting cell) PMID:20071511; IEA
- IGF1 (insulin like growth factor 1): involved in, IDA (occurs in ear vesicle) PMID:9714146; IBA; IEA
- INS (insulin): involved in, IDA (occurs in ear vesicle) PMID:9714146
- USP28 (ubiquitin specific peptidase 28): involved in, ISS
- NELL2 (neural EGFL like 2): involved in, IDA (acts on population of neuron) PMID:15183717
- USP13 (ubiquitin specific peptidase 13): involved in, ISS; IEA
- WNT2B (Wnt family member 2B): involved in, IDA (occurs in neuron) PMID:12490564; IMP (occurs in retinal progenitor cell) PMID:15901663
- ACE (angiotensin I converting enzyme): involved in, IMP PMID:15367438
- FN1 (fibronectin 1): involved in, IDA (occurs in fibroblast) PMID:6178746
- EXFABP (extracellular fatty acid-binding protein): involved in, IMP (acts on population of chondrocyte) PMID:12891703

Genes annotated directly: involved in, IEA (37):
ALKBH3, ATAD5, BAP1, BOP1, BRAT1, CDK5RAP3, CHRD, CNTNAP2, CSF1R, DDX41, DLX5, ERBB2, FAM83A, FBXW8, GLUL, IGFBP5, IL6ST, KANK1, LARP1, LIFR, LOC107055388, MELK, NAA60, NOG, OGFOD1,
OTUD6A, PDK1, POC1B, ROR1, SACK1B, SCRIB, SDCBP2, SLC20A1, TBCK, THPO, TYK2, USPL1

Further genes annotated to more specific terms (104):
A0A8V0XY91, A0A8V0YFC0, ABCB1LA, AKNA, ARHGEF2, ATF2, ATOH8, BGLAP, BLOC1S2, BMP10, BMP2, BMP4, BMP7, BMPR2, C6orf89, CCN3, CD34, CD40LG, CEBPB, CER1, CFAP100, CLU, CTPS1, DCT, DDR2,
DISC1, DIXDC1, DLG1, DOCK7, DSG2, EMP2, EPHB1, EREG, ERN1, FAP, FERMT1, FGF10, FGF4, FIGNL1, GPC3, HEATR1, HOOK3, HSPD1, IHH, IL6, ITGB1BP1, KCNA1, KIF14, LMBR1L, LOC419080,
LOXL2, MEGF10, MIOS, MSN, MSTN, MSX1, MUSTN1, NAA35, NDUFS2, NF2, NFIB, NFKBIZ, NOTCH1, NOX5, NPPC, NPR2, NR4A3, NRBP1, OSR1, PCM1, PDGFRB, PLXNB2, PRKX, PROK2, PTPRC,
RAB10, RACGAP1, RASGRP1, RHBDF2, RNASE6, RNF43, SCRG1, SDC3, SERPINB1, SFRP2, SHH, SIX3, SLC26A2, SOX11, SOX5, STC1, TBX2, TBX20, TEK, TGFA, TGFB2, TRIM3, TRIM71, TRNP1, TWIST1,
WNT2, WNT7B, YAP1, YTHDF2

GO term: cell population proliferation
The multiplication or reproduction of cells, resulting in the expansion of a cell population.
Identifier: GO:0008283
Parent terms: is a cellular process
Child terms with annotated genes: growth plate cartilage chondrocyte proliferation (4); mesenchymal cell proliferation (8); glial cell proliferation (5); muscle cell proliferation (8); osteoblast proliferation (1); common myeloid progenitor cell proliferation (2); chondrocyte proliferation (7); fibroblast proliferation (1); epithelial cell proliferation (29); myoblast proliferation (2); neural precursor cell proliferation (27); leukocyte proliferation (12); hair follicle cell proliferation (1); stem cell proliferation (11); cell proliferation involved in kidney development (6); cell proliferation involved in heart valve development (2)
